Organism: Mus musculus
Source: miEAA, miRTarBase mature

microRNAs (6):
- mmu-miR-466i-3p
- mmu-miR-488-3p
- mmu-miR-329-3p
- mmu-miR-471-3p
- mmu-miR-362-3p
- mmu-miR-466f-3p

microRNA set: Lmx1a
